Organism: Xenopus laevis
Source: Gene Ontology annotations
Aspect: biological process
Evidence codes: IEA electronic annotation

Genes annotated directly: acts upstream of or within, IEA (15):
chst12.L chst13.S chst14.L chst11.L chst9l.3.L chst8.S chst9l.3.S nans.S chst12.S nans.L chst10.L chst13.L chst11.S chst8.L chst9l.S

Further genes annotated to more specific terms (41):
agl.S mgat2l.L mgat2.S pgp.L has1.S ppargc1a.L has3.S g6pc1.2.L ppp1r3c.L gpi.L g6pc1.3.L pck1.S gys1.L fbp2.L tpi1.S mgat2.L pck1.L ugp2.S fbp1.L epm2a.L gbe1.L has2.S g6pc3.L tpi1.L gpi.S
gbe1.S g6pc1.2.S ppargc1a.S rgn.L pck2.S gyg1.L gyg2.L fbp1.S pc.L gyg1.S ugp2.L g6pc1.3.S g6pc1.L g6pc1.S pck2.L ppp1r3c.S

GO term: carbohydrate biosynthetic process
The chemical reactions and pathways resulting in the formation of carbohydrates, any of a group of organic compounds based of the general formula Cx(H2O)y.
Identifier: GO:0016051
Synonyms: anabolic carbohydrate metabolic process; anabolic carbohydrate metabolism; carbohydrate anabolism; carbohydrate biosynthesis; carbohydrate formation; carbohydrate synthesis
Parent terms: is a carbohydrate metabolic process; is a biosynthetic process
Child terms with annotated genes: polysaccharide biosynthetic process (15); oligosaccharide biosynthetic process (3); alditol biosynthetic process (1); monosaccharide biosynthetic process (22)
